microRNA set: MISP
Species: Homo sapiens
Database: miEAA, miRTarBase mature

microRNAs (2):
- hsa-miR-124-3p
- hsa-miR-335-5p
